PMC7299312-pgen.1008601.s013.xlsx-Down E2 NUP Endo I Endo IV-Unnamed 4
Homo sapiens, Enrichr library Rummagene signatures

Study: PMC7299312
Set type: gene sets mined from supplementary tables of open-access papers
Resource: https://rummagene.com/

Labelled down (15):
- CCL2 (C-C motif chemokine ligand 2)
- EDNRA (endothelin receptor type A)
- FLT1 (fms related receptor tyrosine kinase 1)
- FRY (FRY microtubule binding protein)
- LMO7 (LIM domain 7)
- MEST (mesoderm specific transcript)
- NCAM1 (neural cell adhesion molecule 1)
- NUAK1 (NUAK family kinase 1)
- RGS4 (regulator of G protein signaling 4)
- RGS5 (regulator of G protein signaling 5)
- SERPINE1 (serpin family E member 1)
- SERTAD4 (SERTA domain containing 4)
- SLC14A1 (solute carrier family 14 member 1 (Kidd blood group))
- TNFSF18 (TNF superfamily member 18)
- TNFSF4 (TNF superfamily member 4)
